Lissencephaly syndrome type 1
Homo sapiens, Enrichr library Rare Diseases AutoRIF Gene Lists

Set type: genes associated with a disease
Resource: https://amp.pharm.mssm.edu/geneshot/

Genes (51):
ACTG1, ADAMTS4, ARX, C6, CA1, COL18A1, DAG1, DCLK1, DCX, DPM3, DYNC1H1, EML1, EOMES, FAS, FER, FKRP, FKTN, FOXP1, GCG, IPO13, KCNV2, LAMA1, MAP1B, NF1, OCRL,
OFD1, OTX1, PAFAH1B1, PAX6, POLE, POMGNT1, POMT1, POMT2, PSEN1, PTER, RELN, RIC8A, SATB2, SLC1A1, SLC1A2, SLC1A3, SRPX2, TBL1X, TBR1, TCOF1, TLE1, TRIO, TUBA1A, VLDLR, WDR62,
YWHAE
